# sulfate transmembrane transport

Organism: Canis lupus familiaris
Source: Gene Ontology annotations
Aspect: biological process
Evidence codes: IBA biological aspect of ancestor; IEA electronic annotation

The directed movement of sulfate across a membrane.

Genes annotated directly (5):
- RACGAP1 (Rac GTPase activating protein 1): involved in, IEA
- SLC26A3 (solute carrier family 26 member 3): involved in, IEA
- SLC26A7 (solute carrier family 26 member 7): involved in, IBA; IEA
- SLC26A8 (solute carrier family 26 member 8): involved in, IBA; IEA
- UCP2 (uncoupling protein 2): involved in, IEA

Genes annotated directly: involved in, IEA; IBA (5):
CELSR3, SLC26A1, SLC26A11, SLC26A2, SLC26A4

Genes annotated directly: involved in, IBA (5):
SLC13A1, SLC25A10, SLC26A10, SLC26A5, SLC26A9

Identifier: GO:1902358
Synonyms: sulphate transport
Parent terms: is a inorganic anion transport; is a transmembrane transport; is a sulfur compound transport
